Organism: Homo sapiens
Source: GeneSigDB
Tissue: Lung
Study organism: Human
Platform: affy_U133A
Source paper: PMID 16540645, SuppTable3a1

Genes (22):
- ADH1B (alcohol dehydrogenase 1B (class I), beta polypeptide)
- CCND1 (cyclin D1)
- CFI (complement factor I)
- COL5A1 (collagen type V alpha 1 chain)
- DLGAP4 (DLG associated protein 4)
- FAM117A (family with sequence similarity 117 member A)
- FLNB (filamin B)
- HOXB6 (homeobox B6)
- HP (haptoglobin)
- IL6R (interleukin 6 receptor)
- JPT1 (Jupiter microtubule associated homolog 1)
- MBOAT2 (membrane bound glycerophospholipid O-acyltransferase 2)
- N4BP2L1 (NEDD4 binding protein 2 like 1)
- NEK2 (NIMA related kinase 2)
- PIMREG (PICALM interacting mitotic regulator)
- PLXNA3 (plexin A3)
- PSRC1 (proline and serine rich coiled-coil 1)
- ST6GAL1 (ST6 beta-galactoside alpha-2,6-sialyltransferase 1)
- STC2 (stanniocalcin 2)
- TGFB1I1 (transforming growth factor beta 1 induced transcript 1)
- TMT1A (thiol methyltransferase 1A)
- TUBB3 (tubulin beta 3 class III)

Signature: Lung_LopezRio06_25genes_OverallSurvivalAfterSurgery
Supplemental Table 3a. Top 25 Probe Sets Significantly Associated With Overall Survival After Surgery
